GO term: regulation of natural killer cell differentiation
Species: Canis lupus familiaris
Database: Gene Ontology annotations
Description: Any process that modulates the frequency, rate or extent of natural killer cell differentiation.
Identifier: GO:0032823
Synonyms: regulation of NK cell differentiation
Parent terms: is a regulation of natural killer cell activation; is a regulation of lymphocyte differentiation
Regulates: regulates natural killer cell differentiation
Child terms with annotated genes: positive regulation of natural killer cell differentiation (2)
Aspect: biological process
Evidence codes: IEA electronic annotation

Genes annotated directly (2):
- PRDM1 (PR/SET domain 1): involved in, IEA
- ZNF683 (zinc finger protein 683): involved in, IEA

Further genes annotated to more specific terms (2):
- RASGRP1 (RAS guanyl releasing protein 1)
- GAS6 (growth arrest specific 6)
